# translation reinitiation

Organism: Xenopus tropicalis
Source: Gene Ontology annotations
Aspect: biological process
Evidence codes: IBA biological aspect of ancestor; IEA electronic annotation

A gene-specific translational control mechanism where the small ribosomal subunit remains attached to the mRNA following termination of translation, then resumes scanning on the same mRNA molecule and initiates again at a downstream start site. Reinitiation depends on de novo recruitment of the ternary complex that is required to recognize the next AUG codon.

Genes annotated directly (3):
- eif3a (eukaryotic translation initiation factor 3 subunit A): involved in, IBA
- denr (density-regulated protein): involved in, IBA
- mcts1 (malignant T-cell amplified sequence 1): acts upstream of or within, IEA

Identifier: GO:0002188
Parent terms: is a cytoplasmic translational initiation
